# T-wave inversion

Organism: Homo sapiens
Source: Human Phenotype Ontology gene annotations

An inversion of the T-wave (which is normally positive).

Genes with this phenotype in their diseases (8):
- EMD (emerin): dilated cardiomyopathy 3C (OMIM:301163, 3/3)
- GYG1 (glycogenin 1): Glycogen storage disease with severe cardiomyopathy due to glycogenin deficiency (ORPHA:263297, frequent); glycogen storage disease XV (OMIM:613507, 1/1)
- HCN4 (hyperpolarization activated cyclic nucleotide gated potassium channel 4): sick sinus syndrome 2, autosomal dominant (OMIM:163800, 1/1)
- JUP (junction plakoglobin): Naxos disease (OMIM:601214, 20/26); arrhythmogenic right ventricular dysplasia 12 (OMIM:611528, 1/1)
- MYL2 (myosin light chain 2): hypertrophic cardiomyopathy 10 (OMIM:608758, 14/22)
- MYL3 (myosin light chain 3): hypertrophic cardiomyopathy 8 (OMIM:608751, 1/1)
- PRKAG2 (protein kinase AMP-activated non-catalytic subunit gamma 2): lethal congenital glycogen storage disease of heart (OMIM:261740, 1/5)
- TGFB3 (transforming growth factor beta 3): arrhythmogenic right ventricular dysplasia 1 (OMIM:107970, 2/2)

Identifier: HP:0010872
Synonyms: EKG: T-wave inversion
Parent terms: is a Abnormal T-wave
